# Bet1l

Organism: Mus musculus
Source: miEAA, NPInter mature

microRNAs (16):
mmu-miR-106a-5p, mmu-miR-106b-3p, mmu-miR-151-3p, mmu-miR-17-3p, mmu-miR-20a-3p, mmu-miR-20b-3p, mmu-miR-291a-3p, mmu-miR-294-3p, mmu-miR-295-3p, mmu-miR-302a-3p, mmu-miR-302b-3p, mmu-miR-302d-3p, mmu-miR-322-3p, mmu-miR-582-3p, mmu-miR-690, mmu-miR-93-3p
